Gene list: sodium:potassium-exchanging ATPase activity
Species: Danio rerio
Database: FishEnrichr library Phenotype GeneRIF Predicted zscore
Set type: genes predicted for the term from their co-expression with genes already linked to it

Genes (55):
acvrl1, atp1a1a.2, atp1b1a, bmp2a, cdkn1d, clcn2c, cldne, col18a1a, col1a1a, col4a5, col4a6, epas1b, erbb3a, foxi3a, foxq1a, foxq1b, fzd2, gadd45aa, gas6, gata3, gcm2, gna12a, gpib, grhl1, hspb11,
hspb7, ifi30a, ifitm1, itgav, itgb1a, mmp11a, msrb3, mvp, mybpc1, myo18aa, myo1cb, nppa, optn, pax1b, pax9, pgk1, ppp2r3a, prkar1aa, pvalb7, rab11a, rhbg, satb2, sdc2, slc12a10.2, sparc,
thbs4b, tnnt2a, trim63a, vdac2, vwa2
